lysosome-related organelle morphology variant WBPhenotype:0002095
Caenorhabditis elegans, WormEnrichr library Phenotypes WormBase 2018

Set type: genes associated with a phenotype

Genes (306):
pas-4 cyc-2.1 cht-6 cct-5 atp-1 cal-6 vha-10 vha-1 his-50 eif-2Bepsilon vha-20 C46H11.2 T23B3.8 haf-4 best-8 vps-41 vha-2 cbp-1 C40H5.7 etr-1 sco-1 mdmh-35 vtip-1 rpl-11.1 duox-2
noah-1 vps-16 vha-12 his-73 his-20 ragc-1 F52C6.12 rpt-4 his-32 his-18 his-49 W09G3.6 flh-3 C55A1.9 nuo-2 eif-3.I his-64 his-4 vps-11 his-30 dnj-25 his-57 vha-5 hpo-8 srw-103
algn-11 mrpl-11 vha-9 try-3 pgp-2 prp-9 pod-2 gob-1 vps-33.1 rps-10 Y61A9LA.5 dhc-1 E03H4.8 ifo-1 pab-1 sec-23 sec-20 rpn-3 his-47 sptl-1 ins-17 vps-28 his-67 F55A3.7 his-1
R08D7.7 rps-29 let-711 snr-5 rab-7 nssp-7 npp-6 inf-1 atp-5 F10E7.9 tba-2 tin-44 rpl-10L chc-1 vha-15 F25H2.4 alh-4 gspd-1 rpn-1 ykt-6 dnc-1 his-44 eat-3 sftb-1 C37C3.2
rps-19 vab-10 pigs-1 lron-12 ddr-1 Y49E10.21 T06H11.2 atp-2 his-11 mig-38 uba-1 unc-32 F21D5.5 nog-1 mvk-1 del-5 snr-1 rack-1 hacl-1 rpt-6 srpa-72 rps-15 arp-11 fasn-1 bicd-1
W03C9.5 rpn-6.1 snr-2 prp-18 rpl-26 sec-12 haao-1 mrpl-40 rpl-14 let-607 srj-19 rpl-22 dyci-1 hars-1 F57B9.3 atp-3 his-52 Y17G7B.18 syx-18 his-40 rpl-7 sec-16A.2 vha-4 rpt-5 lips-8
smu-2 ntl-2.1 vha-13 rpn-8 msp-33 his-63 his-55 kmo-1 gldi-4 his-33 cdgs-1 sca-1 rplp-0 rpl-18A C05C8.7 F54B11.11 R53.4 his-22 pigc-1 rpa-1 nud-2 toe-1 pbs-5 ints-1 saps-1
tsr-1 glf-1 msp-152 ran-1 acp-5 dbr-1 stt-3 apb-3 pbs-4 apd-3 svop-1 acs-1 hpo-34 syf-1 msp-45 gop-1 his-31 M57.2 lin-26 his-15 syx-5 rpl-3 F37B12.3 F54D1.6 hgrs-1
vps-32.1 F17E9.3 lyst-1 eif-3.F hipr-1 mdt-15 exoc-8 vps-18 cap-2 bli-3 rpl-35A hsp-6 ran-4 cct-1 rmd-5 rps-2 snap-1 T05H4.4 fat-6 spl-1 Y57A10A.27 cchl-1 rps-17 abtm-1 R04F11.2
vha-17 glo-4 rpn-11 vha-6 alh-6 ist-1 M117.3 his-65 rpl-19 pas-6 lsy-2 vps-24 pbs-7 ptp-4A2 apm-3 pbs-2 hpo-19 tomm-20 eif-3.G rpb-2 rps-3A srxa-6 sars-2 mdt-10 his-38
ZK930.7 par-5 nhr-80 atp-4 pars-1 nstp-2 his-6 F49C12.12 his-61 sec-15 rab-5 vps-34 snap-29 aps-3 vps-15 cmd-1 his-54 hel-1 sec-8 C27A2.12 his-28 his-8 snr-6 cdc-5L atx-2
lmd-2 let-767 sec-10 vps-32.2 pas-5 his-2 rpt-3 his-39 pbs-3 rpl-5 rps-9 npp-26 let-805 snr-4 fat-7 laat-1 vps-39 spt-16 msp-31 mrpl-4 sec-6 W09D10.5 C32E8.9 vha-8 rps-15A
lgc-54 his-45 his-5 aps-1 hpo-11 F38A1.8
